negative regulation of endothelial cell apoptotic process
Gallus gallus, Gene Ontology annotations

Any process that stops, prevents or reduces the frequency, rate or extent of endothelial cell apoptotic process.

Identifier: GO:2000352
Synonyms: negative regulation of apoptosis of endothelial cells; negative regulation of endothelial cell programmed cell death by apoptosis; negative regulation of killing of endothelial cells; negative regulation of programmed cell death of endothelial cells by apoptosis; negative regulation of programmed cell death, endothelial cells
Parent terms: is a negative regulation of apoptotic process; is a regulation of endothelial cell apoptotic process
Regulates: negatively regulates endothelial cell apoptotic process
Aspect: biological process
Evidence codes: IEA electronic annotation; ISS sequence or structural similarity

Genes annotated directly (1):
- GATA3 (GATA binding protein 3): involved in, ISS; IEA

Genes annotated directly: involved in, IEA (12):
- FGB (fibrinogen beta chain)
- FGG (fibrinogen gamma chain)
- GAS6 (growth arrest specific 6)
- GATA2 (GATA binding protein 2)
- IL10 (interleukin 10)
- KDR (kinase insert domain receptor)
- KRIT1 (KRIT1, ankyrin repeat containing)
- NFE2L2 (nuclear factor, erythroid 2 like 2)
- PAK4 (p21 (RAC1) activated kinase 4)
- SCG2 (secretogranin II)
- TNFAIP3 (TNF alpha induced protein 3)
- TNIP2 (TNFAIP3 interacting protein 2)
